APC2
Homo sapiens, Harmonizome dataset Pathway Commons Protein-Protein Interactions

adenomatosis polyposis coli 2.  (NCBI Entrez Gene Database, 10297)

Link: http://www.ncbi.nlm.nih.gov/gene/10297
Set type: interacting protein
Association: protein-protein associations from low-throughput or high-throughput protein-protein interaction data
Measurement: association by data aggregation

Genes (103):
ACTA1 ACTB ACTN4 ALB ANAPC1 ANAPC10 ANAPC11 ANAPC4 ANAPC5 ANAPC7 APLF AXIN2 C1QBP CAPZA1 CAPZA2 CDC16 CDC23 CDC26 CDC27 CDH1 CHCHD2 CHCHD2P9 CTNNB1 DAP3 DBT
DDB1 DDX17 DDX5 FBL FZR1 HADHB HNRNPA0 HNRNPC HNRNPCL1 HNRNPL HNRNPR HNRNPU HSPA5 IGF2BP1 ILF2 KRT1 KRT9 MAPRE1 MAPRE3 MBL2 MCM5 MOGS MRPL1 MRPL12 MRPL13
MRPL15 MRPL16 MRPL19 MRPL2 MRPL20 MRPL23 MRPL27 MRPL3 MRPL37 MRPL38 MRPL40 MRPL43 MRPL44 MRPL48 MRPL49 MRPL53 MRPL9 MRPS14 MRPS22 MRPS27 MRPS28 MRPS31 MRPS5 MRPS7 NFX1
NONO NRF1 PABPC1 PABPC3 PTCD3 RALY RALYL RB1 RIBC2 RPS11 RPS23 RPS24 RPS29 RPS4X RPS7 RPS8 RPSA SEC23A SERPINH1 SRP14 SYNCRIP TGM2 TIMP2 TP53BP2 TRIM28
UBC UBE2D1 YBX1
